# McCune Albright syndrome

Organism: Homo sapiens
Source: Enrichr library Rare Diseases GeneRIF Gene Lists
Set type: genes associated with a disease
Resource: https://www.ncbi.nlm.nih.gov/gene/about-generif

Genes (20):
- ADAMTS2 (ADAM metallopeptidase with thrombospondin type 1 motif 2)
- ALPL (alkaline phosphatase, biomineralization associated)
- CALCA (calcitonin related polypeptide alpha)
- CFTR (CF transmembrane conductance regulator)
- DIO1 (iodothyronine deiodinase 1)
- DIO2 (iodothyronine deiodinase 2)
- FGF23 (fibroblast growth factor 23)
- GNAS (GNAS complex locus)
- GPC1 (glypican 1)
- GRB10 (growth factor receptor bound protein 10)
- H19 (H19 imprinted maternally expressed transcript)
- HDAC4 (histone deacetylase 4)
- IGF2 (insulin like growth factor 2)
- INHBB (inhibin subunit beta B)
- MEN1 (menin 1)
- NF1 (neurofibromin 1)
- PDE8B (phosphodiesterase 8B)
- PRKAR1A (protein kinase cAMP-dependent type I regulatory subunit alpha)
- SNURF (SNRPN upstream open reading frame)
- STAT3 (signal transducer and activator of transcription 3)
